# LPA(18:1(9Z)/0:0)

Organism: Homo sapiens
Source: Harmonizome dataset HMDB Metabolites of Enzymes
Set type: metabolite
Association: protein-metabolite associations by manual literature curation
Measurement: association by literature curation

Genes (41):
- ACP6 (acid phosphatase 6, lysophosphatidic)
- AGK (acylglycerol kinase)
- AGPAT1 (1-acylglycerol-3-phosphate O-acyltransferase 1)
- AGPAT2 (1-acylglycerol-3-phosphate O-acyltransferase 2)
- AGPAT3 (1-acylglycerol-3-phosphate O-acyltransferase 3)
- AGPAT4 (1-acylglycerol-3-phosphate O-acyltransferase 4)
- AGPAT5 (1-acylglycerol-3-phosphate O-acyltransferase 5)
- CDS1 (CDP-diacylglycerol synthase 1)
- CDS2 (CDP-diacylglycerol synthase 2)
- DGKA (diacylglycerol kinase alpha)
- DGKB (diacylglycerol kinase beta)
- DGKD (diacylglycerol kinase delta)
- DGKE (diacylglycerol kinase epsilon)
- DGKH (diacylglycerol kinase eta)
- DGKI (diacylglycerol kinase iota)
- DGKQ (diacylglycerol kinase theta)
- DGKZ (diacylglycerol kinase zeta)
- ENPP2 (ectonucleotide pyrophosphatase/phosphodiesterase 2)
- GPAT3 (glycerol-3-phosphate acyltransferase 3)
- GPAT4 (glycerol-3-phosphate acyltransferase 4)
- GPLD1 (glycosylphosphatidylinositol specific phospholipase D1)
- LCLAT1 (lysocardiolipin acyltransferase 1)
- LIPH (lipase H)
- LIPI (lipase I)
- LPAR1 (lysophosphatidic acid receptor 1)
- LPAR2 (lysophosphatidic acid receptor 2)
- LPAR3 (lysophosphatidic acid receptor 3)
- LPAR4 (lysophosphatidic acid receptor 4)
- LPAR5 (lysophosphatidic acid receptor 5)
- LPAR6 (lysophosphatidic acid receptor 6)
- LPCAT1 (lysophosphatidylcholine acyltransferase 1)
- LPCAT2 (lysophosphatidylcholine acyltransferase 2)
- LPCAT4 (lysophosphatidylcholine acyltransferase 4)
- LPGAT1 (lysophosphatidylglycerol acyltransferase 1)
- PLD2 (phospholipase D2)
- PLPP1 (phospholipid phosphatase 1)
- PLPP2 (phospholipid phosphatase 2)
- PLPP3 (phospholipid phosphatase 3)
- PLPPR4 (phospholipid phosphatase related 4)
- PTK2 (protein tyrosine kinase 2)
- PTK2B (protein tyrosine kinase 2 beta)

Link: http://www.hmdb.ca/metabolites/HMDB07855
